GO term: phagosome maturation
Species: Macaca mulatta
Database: Gene Ontology annotations
Description: A process that is carried out at the cellular level which results in the arrangement of constituent parts of a phagosome within a cell. Phagosome maturation begins with endocytosis and formation of the early phagosome and ends with the formation of the hybrid organelle, the phagolysosome.
Identifier: GO:0090382
Parent terms: is a organelle organization
Child terms with annotated genes: phagolysosome assembly (10); phagosome acidification (5)
Aspect: biological process
Evidence codes: IEA electronic annotation

Genes annotated directly: involved in, IEA (6):
- MCOLN1 (mucolipin TRP cation channel 1)
- PIKFYVE (phosphoinositide kinase, FYVE-type zinc finger containing)
- RAB14 (RAB14, member RAS oncogene family)
- RAB31 (RAB31, member RAS oncogene family)
- RAB34 (RAB34, member RAS oncogene family)
- SLC9A9 (solute carrier family 9 member A9)

Further genes annotated to more specific terms (10):
- SRPX (sushi repeat containing protein X-linked)
- RAB39A (RAB39A, member RAS oncogene family)
- RAB7A (RAB7A, member RAS oncogene family)
- CORO1A (coronin 1A)
- SLC4A7 (solute carrier family 4 member 7)
- TMEM175 (transmembrane protein 175)
- RAB7B (RAB7B, member RAS oncogene family)
- RAB38 (RAB38, member RAS oncogene family)
- CLN3 (CLN3 lysosomal/endosomal transmembrane protein, battenin)
- RAB20 (RAB20, member RAS oncogene family)
